# SUPT11

Organism: Homo sapiens
Source: Harmonizome dataset CCLE Cell Line Gene CNV Profiles
Set type: cell line
Association: gene-cell line associations by copy number variation of gene across cell lines
Measurement: copy number variation by microarray

cell line derived from haematopoietic_and_lymphoid_tissue (Cancer Cell Line Encyclopedia)

High copy number (685):
LINC02915 EXD1 OIP5 CHP1 OIP5-AS1 NDUFAF1 NUSAP1 MAPKBP1 KNSTRN IVD RPUSD2 MRPL42P5 DISP2 PHGR1 BAHD1 CHST14 CCDC9B TMCO5A SPRED1 TSLIG3B RASGRP1 LINC02694 GPR176 ANKRD63 SRP14
EIF2AK4 PAK6-AS1 PAK6 BUB1B BMF PLCB2 RAD51-AS1 THSD7B LTK ITPKA TYRO3 RTF1 MIR626 MGA KNL1 CSNK1A1P1 GCHFR DNAJC17 C15orf62 RMDN3 ZFYVE19 RAD51 SRP14-DT DLL4 PPP1R14D
THBS1 LOC145845 GRM7 CHAC1 RHOV VPS18 PLA2G6 SPINT1 RPAP1 MEIS2 INO80 CDIN1 FSIP1 MIR4643 HMGN2 MIR1976 RPS6KA1 MIR4464 BACH2 AKIRIN2 ORC3 CFAP206 SPACA1 GJA10 LYRM2
RUNX3 MDN1 SLC35A1 RARS2 MST1L CASP8AP2 TSG1 MIR378F HNRNPR HTR1D RPL11 ID3 ELOA ELOA-AS1 E2F2 GALE HMGCL PITHD1 LYPLA2 FUCA1 CNR2 CLIC4 MDS2 PNRC1 PM20D2
SRSF12 GABRR1 LINC01590 C6orf163 SMIM8 EPHA7 RRAGD UBE2J1 ZNF436 ZNF436-AS1 TCEA3 ASAP3 PDIK1L MTFR1L LOC646471 SELENON PAQR7 AUNIP MIR3917 SLC30A2 TRIM63 STMN1 LDLRAP1 EXTL1 PAFAH2
MAN1C1 SYF2 RCAN3AS NIPAL3 RCAN3 IL22RA1 STPG1 IFNLR1 GRHL3 LOC284632 MIR4276 CCDC32 HMGB2 HPGD HAND2-AS1 SCRG1 HAND2 SAP30 CEP44 FBXO8 GALNT7 MACO1 ANKRD6 RHCE C1QB
C1QA MIR4684 C1QC EPHA8 TEX46 MIR4253 MIR3115 HTR1E EPHB2 KDM1A SRRM1 CGA SRSF10 LUZP1 PNRC2 ZNF292 RNGTT ALPL MYOM3 GJB7 GABRR2 DHDDS LIN28A FAM110D ZNF593
CATSPER4 CNKSR1 SH3BGRL3 CEP85 LOC100506801 RAP1GAP USP48 MAP3K7 GLRA3 LOC100506122 SACK1F LOC100130899 SHISAL1 RSRP1 RAC2 CACNG2 SSTR3 IL2RB C1QTNF6 TMPRSS6 NEK1 MCAT BIK EFCAB6-AS1 PNPLA3
PNPLA5 ECE1 MPPED1 SAMM50 LDLRAD2 CNR1 TTLL1 TTLL12 HSPG2 TSPO SGSM3 CD52 UBXN11 ZNF683 CRYBG2 GRAP2 FAM43B MUL1 CAMK2N1 LINC01141 HP1BP3 SH2D5 TNRC6B KIF17 AADAT
PINK1 DDOST EIF4G3 WNT4 NCMAP MFAP3L ZBTB40 LOC100506085 CLCN3 HPF1 HSP90AA6P ADSL IFT27 MIR548AC EFCAB6 CSF2RB NCF4 PVALB PARVG PADI6 PADI4 PALLD RCC2 PACSIN2 SULT4A1
CYTH4 LARGE-AS1 TMEM50A VWA5B1 NOL12 ANXA10 DDX60L PLA2G2F ELFN2 PLA2G2D PLA2G2E OTUD3 SMDT1 PLA2G2A PLA2G5 NDUFA6 ENTHD1 LL22NC01-81G9.3 MPST CIMIP4 TST KCTD17 SDHB PADI1 PADI2
LOC284661 PDGFB CBR4 ATP5MGL SH3RF1 PARVB KLHDC7A SMIM1 ARFGAP3 GFOD3P CCDC27 LINC01134 AKR7A2 C1orf174 LRRC47 DFFB IGSF21 ACTL8 CEP104 UBXN10 PLA2G2C SLC66A1 NBPF3 AJAP1 SCUBE1
EMC1 AKR7A3 MRTO4 LOC100506730 RNU12 CYB5R3 MIR4695 ALDH4A1 TAS1R2 APOBEC3B PAX7 ATF4 RPS19BP1 CDA POLDIP3 CACNA1I MIR658 MIR659 SH3BP1 CDC42EP1 LGALS2 LGALS1 ANKRD54 GALR3 MIEF1
PDXP DDX60 CBX7 HTR6 RNF186 NBL1 TMCO4 LINC00207 MICOS10 MICOS10-NBL1 GCAT H1-0 RPL3 SNORD43 SNORD139 SNORD83A SNORD83B RTL6 TRIOBP EIF3L NFAM1 MIR4417 TAB1 LOC100506472 MIR4689
MGAT3 ARHGEF10L WRAP73 TPRG1L A4GALT UBR4 SYNGR1 APOBEC3C TP73 PRDM2 APOBEC3D LINC01346 MRTFA VAMP3 UTS2 PER3 AKR7L GLOD4 MIR4632 APOBEC3H APOBEC3A MFNG CARD10 OGFRP1 CAPZB
APOBEC3F APOBEC3G GGA1 MAFF CPLANE2 ARHGEF19 NUP50-DT LINC00229 SPATA21 SOX10 MIR4534 POLR2F ACOT7 GPR153 HES3 RPL22 ICMT RNF207 CHD5 DRAXIN FBXO2 MAD2L2 FBXO6 DISP3 TNFRSF9
TCF20 PARK7 ERRFI1 DFFA CENPS CENPS-CORT CORT MIR551A PADI3 PDPN CFAP107 ANGPTL7 MTOR-AS1 UBIAD1 AADACL4 AADACL3 PRAMEF12 DHRS3 GALM SRSF7 CBX6 NPTXR DNAL4 SUN2 JOSD1
TOMM22 PLOD1 MIIP CBY1 FAM227A MFN2 GTPBP1 AGTRAP KIAA2013 MTHFR TNFRSF8 MIR4751 RNU6-48P ATF5 MIR34A TNFRSF1B SNORD50A SNHG5 SNORD50B SYNCRIP MFAP2 ATP13A2 MIR1249 KIAA0930 NECAP2
NUP50 MIR4252 HES2 ESPN SZRD1 LOC400736 C22orf23 MICALL1 SNX14 KCNAB2 FBXO44 RBP7 MASP2 TARDBP CIROZ TMEM184B CROCCP2 NOL9 PLEKHG5 TAS1R1 TNFRSF25 THAP3 PHF13 ZBTB48 KLHL21
DNAJC11 CYP2D7 CYP2D6 NDUFA6-DT MTOR SRM EXOSC10 GPR157 KDELR3 KCNJ4 DMC1 PRAMEF1 NPPA-AS1 NPPB NPPA CLCN6 FBXO42 IFFO2 RRP7BP NUP62 MIR4251 PRDM16-DT ACTRT2 VPS13D DDX17
TMEM51-AS1 PEX14 CSNK1E SLC16A8 NMNAT1 PICK1 EPHA2 PHF21B PRAMEF11 PRAMEF16 LRRC38 UPK3A TMEM201 NT5E SIRAL2 PGD CASZ1 SLC2A5 SLC2A7 MIR4762 MEGF6 ARHGEF16 SMC1B RIBC2 UBE4B
FBLN1 SLC45A1 IL4I1 CROCCP3 UQCRHL CTRC CASP9 CELA2B CELA2A EFHD2 BAIAP2L2 SPEN-AS1 WNT7B CA6 LZIC CTNNBIP1 ZBTB17 SPEN SRARP APOBEC3A_B PRAMEF17 LINC00339 PRAMEF14 PRAMEF15 PRAMEF9
SLC25A34 FBLIM1 TMEM82 AGMAT DNAJC16 ATXN10 NBPF1 PRDM16 HSPB7 LOC391003 PRAMEF19 PIK3CD-AS1 CELA3A NPHP4 FAM131C DDI2 CLCNKB CLCNKA CLSTN1 CDC42 PIK3CD LINC01106 ENO1-AS1 ENO1 H6PD
PLPP7 PRAMEF20 LOC100129534 MST1P2 PLCH2 PANK4 HES5 PRXL2B TNFRSF14 LOC115110 MMEL1 MORN1 FHAD1 LINC02210 FNDC10 MIB2 KLHL17 PLEKHN1 GABRD RER1 PEX10 FAM78A POMT1 SNORD62A SNORD62B
ARF2P TMEM240 ATAD3A FAAP20 SKI LOC644172 PRRC2B HES4 PERM1 ISG15 SPPL2C TTC34 CALML6 TMEM52 LOC100130417 CFAP74 SSU72 LRRC37A4P ARHGAP8 MAPT-IT1 MAPT-AS1 SLC35E2B MMP23B NADK AURKAIP1
MXRA8 NOC2L MRPL20 CCNL2 LOC148413 ANKRD65 TMEM278 VWA1 ATAD3C ATAD3B SPSB1 CAMTA1 PRKCZ KAZN CELA3B CPTP TAS1R3 DVL1 INTS11 PUSL1 ACAP3 SAMD11 NUP214 STH RNF223
LOC100288069 HNRNPCL2 MMP23A SCNN1D CRHR1 AGRN PLEKHM1 LINC01342 MIR200A MIR200B MIR429 C1orf159 SLC25A33 TNFRSF18 B3GALT6 TTLL10 SDF4 TNFRSF4 GNB1 FAM41C C1QTNF12 UBE2J2 LOC400927 PLEKHM2 LINC00115
CROCC DMAC1 LINC01128 PRAMEF4 PRAMEF10 RPTOR ERVV-2 MAPT PRR5 RERE

Low copy number (1596):
TCEAL2, SEC24C, GLUD1P3, BMS1P4, AQR, TRPC5, RBMY1A3P, CREBBP, AHI1-DT, STK17A, RRN3P3, KCTD10, RPL6, NAA25, ERP29, TMEM116, TRAFD1, PHETA1, MEF2D, MYL2, VHRT, MMAB, UBE3B, GIT2, DLG2,
GOLGA8B, USP30-AS1, ALKBH2, FOXN4, OAS1, ADAM1A, HECTD4, SH2B3, MAPKAPK5-AS1, ALDH2, SDS, TPCN1, DDX54, RITA1, DRC10, SDSL, CFAP73, SLC8B1, LHX5, PPP1CC, MIR4497, WASHC2A, OAS2, FAM222A, FAM222A-AS1,
HVCN1, ANAPC7, TCTN1, TCHP, RAD9B, ARPC3, ATP2A2, MVK, GPN3, VPS29, FAM216A, IFT81, C12orf76, ANKRD13A, UNG, PPTC7, USP30, OAS3, DTX1, RPH3A, MAPKAPK5, CUX2, KCTD16, APPL2, NOPCHAP1,
C12orf75, PLBD2, PTPN11, METAP2, HAL, ELK3, CCDC63, GLTP, TRPV4, MIR331, MIR3685, CIMAP1B, SVOP, DAO, TMEM263, CRY1, RIC8B, AMDHD1, PAH, LINC00485, ASCL1, NUDCD2, CCNG1, ACAD10, RPL35A,
DRC9, LMLN, ANKRD18DP, LOC100505978, TCP11L2, SENP5, RNF168, UBXN7, SMCO1, NRROS, WDR53, CEP19, PIGX, FBXO45, LTA4H, YIPF5, MIR1251, MIR135A2, SLC9A7P1, MIR4303, HCFC2, CDK17, NFYB, USP44, NT5DC3,
MTERF2, CCDC38, PCYT1A, TM4SF19, DYNLT2B, TM4SF19-DYNLT2B, APAF1, PPP1R2, MIR3922, CKAP4, TBX5, TBX5-AS1, MIR5700, CEP83-DT, SPMIP4, SST, RTP2, LOC100131635, GNPTAB, RTP4, RPL39L, FICD, ISCU, SART3, CORO1C,
SELPLG, TMEM119, DRAM1, SYCP3, WASHC3, HRG, TBCCD1, LOC253573, AHSG, CRYGS, FETUB, SNORA81, SNORA4, SNORA63, ADIPOQ, MIR1248, ADIPOQ-AS1, SNORD2, RFC4, EIF4A2, SLC51A, TNK2, HHAT, HMMR, BRAP,
C12orf42, TDG, HSP90B1, UQCC6, MIR3652, GLT8D2, BDH1, MAT2B, FYTTD1, MIR4797, DLG1-AS1, MRGPRX1, TMPO-AS1, LOC643770, SNORA53, RASAL1, GOLGA8A, WASHC4, SLC41A2, GABRA1, TM2D3, IKBIP, ALDH1L2, DNER, SPIC,
ARL1, CLLU1-AS1, CLLU1, PLEKHG7, GABRG2, NUAK1, TMEM207, GMNC, SNAR-I, BCL6, RTP1, MASP1, SSH1, NR2C1, NUP37, NMRAL2P, ZDHHC19, IGF1, SLC17A8, PMCH, TFRC, PARPBP, ALX1, TSPAN19, SLC6A15,
MIR922, LINS1, ALDH1A3, ASB7, DEPDC4, SCYL2, LRCH3, RFX4, LOC100287944, PAK2, DLG1, ATP13A5, MGC2889, PLAAT1, TMPO, SLC25A3, TRA2B, TARS3, TPRG1-AS2, KERA, LUM, EPYC, CCER1, CEP83, SNRPF,
NTN4, PRDM4, ASCL4, PWP1, LOC728739, PRSS2, UTP20, OPA1, OPA1-AS1, MYBPC1, MRPL42, SOCS2-AS1, SOCS2, LOC220729, MELTF-AS1, MELTF, PRSS1, CLDN1, MIR944, CLDN16, KRT19P2, MIR492, NDUFA12, COG7, LPP-AS2,
FLJ42393, LOC554206, HS3ST2, DNAJB11, MKRN9P, GAS2L3, OR4F15, OR4F6, NTS, RASSF9, LINC00885, RUBCN, KNG1, CCDC50, VEZT, LOC100507472, TMEM14EP, USP16, CCT8, MAP3K7CL, RWDD2B, LCMT1-AS2, ZKSCAN2, IGF2BP2, ACTR6,
PYDC2, DCN, LINC00615, CHP2, MIR618, MIR617, MIR4699, MYF5, MYF6, DPPA2P3, LOC647323, HES1, LINC00887, FAM43A, GP5, ATP13A3-DT, LSG1, ATP13A3, NUDT4, WSCD2, EARS2, GGA2, SPATA41, OR4F13P, CHPT1,
SCNN1G, BLTP3B, OSTN, LRRIQ1, SELENOS, SNRPA1, UBFD1, CENPF, AQP8, LCMT1, GOLGA2P5, RBBP6, MIR1827, TNRC6A, CPN2, LRRC15, TTC23, BTG1, UBE2N, MYO1H, NEDD1, MTRNR2L6, P3H2, NASP, CCDC17,
RPS15AP10, TMEM69, GPBP1L1, KLHL27, RLIG1, CEP290, TMTC3, ZC3H11D, SLC5A11, LINC00474, PRKAA2, TACSTD2, KNCN, MKNK1-AS1, ERN2, DGKG, LOC728084, CERS3, NSUN4, FAAH, UQCRH, TSPAN1, LRRC41, LURAP1, POMGNT1,
PLPP3, USP31, DNM1P46, UTS2B, CSTF3-DT, CSTF3, C11orf91, TTC41P, ARHGAP17, SCNN1B, NDUFAB1, SLC5A12, LIN7C, BBOX1, CCDC34, BDNF-AS, FIBIN, FBXO3, STAB2, KITLG, LIN7A, LYSMD4, LOC100507391, LRRC28, TGM7,
PALB2, PLK1, DCTN5, TMEM61, MIR4426, GYPA, NME7, CMKLR1, MEF2A, LOC100507634, MIR4422, C8B, LINC00924, KCNK2, ATPAF1, MKNK1, MOB3C, TEX38, EFCAB14-AS1, POC1B-GALNT4, GALNT4, MYSM1, ETV5, DMBX1, DUSP6,
CYP4Z2P, CYP4B1, CYP4A11, RAD54L, TAL1, PDZK1IP1, FOXE3, FOXD2-AS1, CYP4Z1, FOXD2, CMPK1, EIF3M, RCN1, DEPDC7, PAX6, HIPK3, LINC00294, CHSY1, CACNG3, BDNF, MB21D2, LOC643339, SKINT1L, ACSS3, OTOGL,
FAM151A, FSHB, ARL14EP, EEA1, PTPRQ, BSND, ATP2B1, LETR1, FYB2, JUN, TTC4, ACACB, EFCAB14, CYP4A22, LINC00853, ZFYVE9, BTF3L4, KTI12, ORC1, PRPF38A, CC2D1B, COA7, SHISAL2A, TUT4, GPX7,
CCDC73, PRRG4, PAX6-AS1, KIAA1549L, ATP2B1-AS1, SIPA1L3, MUC15, ECHDC2, ZYG11A, IMMP1L, TPRG1, POLR3B, MIR610, WNT16, FGD6, NR2F2, MIR1469, SYNM, LINC01619, KCNA4, USP32P2, ACAP2, MAST2, MROH7, USP24,
TMCC3, C8A, MROH7-TTC4, POC1B, MIR1233-2, MIR1233-1, RNU6-16P, MIR761, RAB3B, TXNDC12, MAGOH, CZIB, CPT2, CPED1, ING3, QSER1, TCP11L1, MBNL1, PGPEP1L, KIF18A, LGR4, TSPAN12, ZNF418, DCDC1, TMEM44-AS1,
DMRTB1, DIO1, IFT25, YIPF1, LDLRAD1, TCEANC2, SLC25A3P1, TMEM59, CYB5R5, MRPL37, MIR4781, LRRC42, ARRDC4, MIR4714, ABTB3, DLG5-AS1, COMTD1, VDAC2, SAMD8, FAM185A, TTC22, RPS24, POLR3A, OMA1, LRRK1,
MIR5095, ANO4, TAFA1, RNF11, LOC100507564, PODN, EYA1, ZYG11B, FEZF1, FEZF1-AS1, ZNF814, ZNF417, DMRTA2, TMEM44, SLC5A9, CCL3L1, CCL3L3, SPATA8, NDC1, GRAMD2B, FAM169BP, BAG1, SPINK4, DUSP13B, NFX1,
AQP7, CHMP5, LINC00856, HERC2P7, TTC39A, OSBPL9, LGALS9C, RNF148, RNF133, DNAJA1, PLA2G4B, JMJD7-PLA2G4B, MIR4310, GALK2, EMC4, LPCAT4, NUTM1, SMU1, GABRA5, FANCF, CCDC179, GAS2, EMC7, PGBD4, LRP8,
CDCP2, PLAU, C10orf55, SNCAIP-AS3, SNCAIP, PHAX, ALDH7A1, SLC5A8, TMCO5B, MPPED2, ZNF503-AS1, XXYLT1, DUSP29, MIR627, PCSK9, GOLGA8EP, PARS2, PPIF, FAAHP1, NRDC, CYP4X1, LOC100505841, AQP3, MUC20, PIK3R3,
LOX, SRFBP1, PWAR1, SNORD116-8, SNORD115-1, SNORD115-2, SNORD116-6, SNORD116-25, SNORD116-27, SNORD116-21, SNORD116-10, SNORD116-12, SNORD116-24, SNORD116-26, SNORD116-22, SNORD116-23, SNORD116-28, SNHG14, SNORD116-4, SNORD116-1, SNORD116-20, SNORD116-19, SNORD116-18, SNORD116-11, SNORD116-13,
SNORD116-15, SNORD116-14, SNORD116-17, SNORD116-16, SNORD64, SNORD107, SNORD108, PWARSN, PWAR5, SNURF, SNORD115-3, ATP13A4, NPAP1, SNORD115-47, SNORD115-42, SNORD115-45, SNORD115-44, SNORD115-41, SNORD115-23, SNORD115-22, SNORD115-25, SNORD115-24, SNORD115-26, SNORD115-28, SNORD115-40,
SNORD115-48, SNORD115-37, SNORD115-33, SNORD115-30, PWAR4, SNORD115-34, SNORD115-35, SNORD115-38, SNORD115-39, SNORD115-31, SNORD115-32, ZSWIM8-AS1, NDST2, C5orf63, PRRC1, SPMIP10, SUGT1P1, ANKRD18B, STARD9, HAUS2, LRRC57, CDAN1, SNAP23, TTBK2, ZNF106,
CAPN3, B4GALT1, NOP10, WT1, SVIP, CHRM5, MIR570, PLAC9, TMEM254, ANXA2P2, PTENP1, PRSS3, PTPRZ1, TMEM26, SSBP3, CEP120, MBL1P, LINC00929, ZNF503-AS2, ZNF503, RTKN2, EGR2, ADO, DLG5, GANC,
VPS39, TMEM87A, MCTP2, HDGFL1, CD59, KAAG1, MRS2, SNX2, EPS15, SNORD116-5, SNORD116-7, SNORD116-2, SNORD116-9, SNORD116-3, NRSN1, STIL, ALDH5A1, ZNF474, ATXN2, SNORD116-29, AASS, SNORD115-20, SNORD115-27, HERC4, SIRT1,
DNAJC12, FBN2, CAMK2G, PBLD, HNRNPH3, ATOH7, SCP2, METTL15, SUPV3L1, SRGN, VPS26A, CTXN3, MARCHF3, SLC12A2-DT, FTMT, SLC12A2, NOL6, SLC12A6, SLC17A6, ANO5, SEC14L2, CCDC157, KIAA1656, RNF215, MTFP1,
ABT1, ZNF322, POFUT4, CHCHD1, ZSWIM8, PPIC, PRDM6, ETFRF1, MIR4302, RASSF8-AS1, SSPN, BHLHE41, NRBF2, MYOZ1, MRPS16, DNAJC9, PLA2G12B, OIT3, PLA2G4D, P4HA1, ECD, NUDT13, FAM149B1, CABCOCO1, NR1H4,
SFTPA2, ACOT13, TDP2, C6orf62, CRADD, NEUROG3, FAM241B, TACR2, ANXA2P3, SNORD98, CCAR1, PWRN1, DYDC2, DYDC1, CADPS2, SNORD115-14, SNORD115-16, SNORD115-17, SNORD115-21, SNORD115-18, SNORD115-19, SNORD115-15, SNORD115-13, DDX21, GOLT1B,
KIFBP, DNA2, SLC25A16, NOS2, CDK1, APOD, HK1, MIR4676, LINC00992, KATNBL1, AP3M1, WT1-AS, RBM19, APTX, MORC2-AS1, PLXNC1, MORC2, ELAVL4, KCND2, SLC35E4, SEC14L4, SDC4P, SEC14L3, SEC14L6, TCN2,
PES1, MIR3200, LOC285819, HMGN4, HCG11, BTN1A1, H3C8, H2BC10, BTN2A2, BTN3A2, H4C7, H4C6, H3C7, BTN2A3P, H2BC9, H2AC4, MRLN, CSNK1G3, IRAG2, LINC02909, MIR4715, DNAJC9-AS1, H2AC2P, SLC17A4, SLC17A1,
SYNPO2L, MSS51, USP54, BTN3A3, GMNN, SELENOM, WHAMMP3, INPP5J, GOLGA8IP, TYSND1, SAR1A, MACROH2A2, UBE3A, AIFM2, KIAA0319, DDX50, TET1, LINC01553, ANO3, PRXL2A, FAM170A, SPX, LDHB, RECQL, PRMT3,
HTATIP2, ELP4, LYRM9, ZWINT, FAM133CP, SPTBN5, ZMIZ1-AS1, ETNK1, C2CD5, TUG1, DNAJB12, DDIT4, CISD1, MIR3924, MYPN, AGAP5, SFTPD, BEND5, H4C8, BTN3A1, DUSP18, GAL3ST1, FAM3C, H1-2, H3C2,
H4C2, H1-1, H4C1, H3C1, RIPOR2, OSBP2, SLC17A2, IL1RAP, TRIM38, DNAI7, DKK1, FOXN1, SPAG5-AS1, SPAG5, RSKR, PIGS, UNC119, ALDOC, KAT6B, RASSF8, DBX1, LINC00477, SLC13A2, CFAP70, H2BC1,
H2AC1, NDN, SLC17A3, MKRN3, MIR4508, CMAHP, SPATA6, SCGN, C1orf185, LINC00842, PRL, SMTN, PLA2G3, NBAT1, NPFFR1, VCL, PPY2P, PYY2, HS3ST4, PYROXD1, CMAS, ZCCHC24, MCU, PRR16, RUFY2,
MEGF10, TFAM, CALCB, CALCA, COPB1, LOC642361, ANAPC16, PTH, MICU1, MIR3928, TUBGCP5, RNF185, LINC00857, RHOBTB1, MBL2, MTRNR2L5, H1-3, PHYHIPL, PRKG1-AS1, SNX24, TSPAN14, PARGP1, LGALS9, MIR4522, WSB1,
SGPL1, PCBD1, SOX4, MIR4486, MIR4694, LOC100126784, TRAF4, SNORD4B, NEK8, TLCD1, SNORD42A, SLC46A1, MRGPRX2, DRG1, ASTN2-AS1, MAGEL2, NAV2-AS5, IAPP, ANXA7, PIK3IP1, PPP3CB, DHCR24, LIMK2, UNC5B-AS1, TPMT,
NHLRC1, TMEM215, LINC00923, ID4, NCOA4, MAD2L1, TRABD2B, PATZ1, PPA1, SLC29A3, PRF1, NODAL, EIF4EBP2, SEBOX, MIR4723, VTN, VMA12, SARM1, TNFAIP1, TMEM97, IFT20, KRT18P55, KCNJ8, NLK, NIPA1,
MIR920, UBE2D1, FAM90A1, LMNB1, CYP2R1, PDE3B, RASSF10, YWHAH-AS1, IPMK, YWHAH, PRKCB, TAF1L, H1-6, H4C3, HFE, AVEN, ERVFRD-1, SMIM13, REEP3, TMEM254-AS1, ANKRD62P1-PARP4P3, VSIR, H3C6, TNIP3, HKDC1,
MIR4732, ERAL1, MIR451B, MIR451A, MIR144, CFAP58, RNF144B, MIR4482, GSTO1, MIR609, MIR936, COL17A1, SFR1, SLK, BLTP2, SDF2, SNORD4A, SNORD42B, RPL23A, PROCA1, SUPT6H, RAB34, ZDHHC13, MSMB, AGAP7P,
FAM8A1, SLCO1A2, SMIM43, ANXA5, PP12613, GARIN6, KDM1B, NUP153, PRDM5, KIF13A, PAPPA, PDE5A, DEK, PALD1, LDHA, A1CF, SAA1, SAAL1, MRGPRX3, SAA3P, LOC494141, SAA2-SAA4, SAA4, SAA2, TSPAN15,
POLDIP2, DTWD2, GPLD1, ABCC9, LOC100130357, RBM24, ASAH2B, FAM86FP, CCDC107, SIT1, RMRP, ARHGEF39, TESK1, MIR4667, CD72, SLF2, CIMIP2B, PWRN2, KAZALD1, TWNK, MRPL43, SFXN3, MIR608, PDZD7, LZTS2,
SEMA4G, PSAP, SNORD115-43, SNORD115-29, SNORD115-36, SNORD115-11, NDUFB8, HIF1AN, WNT8B, NOL7, RANBP9, SIRT5, TBC1D7, KRT16P2, HSD17B4, BTBD10, MIR4747, CREB3, TLN1, TPM2, CA9, MSMP, GBA2, NPR2, RGP1,
GJD2, SPAG8, FAM221B, HINT2, HRCT1, SPAAR, OR13J1, TMEM8B, ACTC1, OR2S2, AP1B1P1, LINC00940, LINC00958, DCP1B, RRAS2, PSMA1, CACNA1C-AS4, CHST3, CACNA1C-IT3, RFPL2, ASCC1, SPOCK2, RFPL3S, RFPL3, RTCB,
ZNF705A, FAM66C, ELOVL2, RNF182, INA, H2BC4, H2AC6, DCAF12, PCGF6, ZNF608, PHF12, DHRS13, FLOT2, TMEM14B, MAK, TBC1D3P5, CD24, MIR548A1, CFAP43, FAM13C, MIR4764, CSRP3, C11orf58, TMEM170B, E2F8,
SPMIP5, PNLIP, PNLIPRP1, PNLIPRP2, PNLIPRP3, ATP8B5P, CCDC172, VAX1, CCNA2, EXOSC9, MIR3663, PLA2G4E, EHD4, NRIP2, LOC283440, ITFG2, FKBP4, TULP3, CACNA1C-AS1, RHNO1, LOC100507424, PIK3C2A, CIMAP2, UHRF1, H2BC8,
H2AC8, MRGPRX4, KCNC1, MYOD1, TPH1, TSG101, LDHAL6A, SPTY2D1, TMEM86A, MISFA, IGSF22, UEVLD, TBATA, EMX2, EMX2OS, SEC31B, SPOCK3, MAT1A, ARID5B, GYS2, SNORA12, CHUK, BLOC1S2, CWF19L1, OLMALINC,
SCD, SLC6A5, PLIN3, TICAM1, LOC283683, STN1, SLC5A4, LOC339666, BMAL1, DEPDC5, CRYBA1, KCNIP2-AS1, KCNIP2, HPS6, MIR3158-1, MIR3158-2, OGA, FGF8, NPM3, MYO18A, POLL, FBXW4, DPCD, TIMP3, PARVA,
CD83, HSFY1P1, MCUR1, CALHM3, NEURL1, PTPRS, RPEL1, UBAP1, SLC16A9, MYORG, SPMIP6, NUDT2, TMEM14C, PIPOX, TAF5, NT5C2, TMIGD2, SHD, FSD1, MPND, MIR1307, ATP5MK, NANOS1, PRLHR, FAM222B,
STAP2, SH2D4B, FAM204A, ATN1, SPSB2, C12orf57, PTPN6, RPL13P5, MIR200C, DSTNP2, MIR141, VAMP1, PHB2, SCARNA12, CD27, TAPBPL, CD27-AS1, EMG1, NAV2-AS4, IFFO1, GAPDH, MRPL51, SCARNA10, NCAPD2, PISD,
LRG1, ENO2, MIR3941, PLEKHA1, ARMS2, ENO4, HSPA12A, SPATA31F2P, DNAJB5, USH1C, FANCG, FOXM1, ATOSB, VCP, STOML2, PIGO, MIR4483, PLEKHS1, SPATA31G1, DCLRE1A, NHLRC2, MIR2110, TDRD1, MIR4639, MYLIP,
CASP7, ADRB1, NUCB2, NCR3LG1, PLIN4, SPATA31F1, OR7E14P, CCL21, NSMCE4A, CCL19, CCL27, IL11RA, ATE1, SEMA6B, PDZD8, H4C5, H4C4, H3C4, H2BC6, H2BC7, H2AC7, BTN2A1, PARG, LDHC, CNTFR-AS1,
ACTR3BP5, TIAL1, GTF2H1, JMJD1C-AS1, BAG3, PHF24, SNORD115-4, NIPA2, NKX2-3, SLC25A28, DMBT1L1, GFOD1, ERLIN1, PKD2L1, R3HCC1L, INPP5F, MIR4682, MIR1287, MCMBP, MIR4685, HPS1, ACTR1A, MIR7-3, MIR7-3HG, CUTC,
MIR3649, FBXL14, LBX1-AS1, LBX1, TLX1NB, TLX1, ARRDC5, SCARNA27, EEF1E1, EDN1, BLOC1S5, EEF1E1-BLOC1S5, PIP5K1P1, LRTM2, CNNM1, GOT1, AS3MT, CYP17A1, SNORD121A, LOC440028, SWAP70, FBXO7, DPP9, C10orf88, FOXRED2,
FAM24A, DPP9-AS1, C22orf42, BBS7, CCDC6, NDNF, TFAP2A, TFAP2A-AS1, MIR5689, LINC00518, ITPR2, ENHO, DNAI1, KIF24, SEZ6, FAM219A, PAK1IP1, MUC4, EBI3, FAM24B, LOC399815, TIPE1, MYDGF, CCIN, CYP2C8,
CCT8L2, NANOG, NANOGNB, ADRA2A, PRDX3, CLEC4A, FOXJ2, POU5F1P3, C3AR1, SNORA19, GNE, SLC25A21-AS1, NECAP1, SH3GL1, TPI1, C1RL-AS1, C1RL, RBP5, C1S, C1R, CD163, CLSTN3, DPPA3, APOBEC1, GDF3,
LPCAT3, SCNN1A, PLEKHG6, TNFRSF1A, RPL13AP6, ING4, ACRBP, NOP2, ACSM6, LPAR5, CHD4, SCARNA11, LRRC23, MIR4680, BBIP1, PDCD4-AS1, RAB11FIP2, CBLB, BTBD16, UNC13B, RPP25L, SHTN1, MIR4746, GMPR, HABP2,
KCNK18, HPS5, RPS13, GALT, TRUB1, SIGMAR1, FHIP2A, SMNDC1, OSM, MIR1296, CASTOR1, STOX1, VWA2, LIF, H1-4, SF3A1, D21S2088E, TBC1D10A, MTRNR2L8, MIR4485, OGDHL, C10orf53, LINC00999, LAG3, PTMS,
PIANP, MLF2, ADM, C10orf120, ENTPD7, SLCO1C1, CPN1, PYROXD2, MIR146B, PAX2, BICC1, SEC23IP, COX15, DNMBP-AS1, SUFU, LINC00942, BTRC, SH3PXD2A-AS1, TOPORS, TZMP1, ADIPOR2, SLC1A7, EIF3D, RECK, NDUFB6,
BORCS7-ASMT, BORCS7, NUFIP2, SBF2-AS1, IKZF5, PSTK, NOLC1, PPRC1, LDB1, CUZD1, ELOVL3, GCM2, GPAM, H3C3, H2BC3, HERC2, PPFIA2, ACSM4, PEX5, LCOR, RNF38
